Organism: Mus musculus
Source: MSigDB 2026.2.Mm, GO biological process

Members (63):
Anp32b Asf1a Asf1b Atrx Baz1a Brd2 Chaf1a Chaf1b Chrac1 Daxx Dnajc9 Grwd1 H1f0 H1f1 H1f10 H1f2 H1f3 H1f4 H1f5 H1f6 H1f8 H1f9 H2ab1 H2ab3 H2al2a
H2bc1 H3c1 H3c13 H3f4 H4c1 Hp1bp3 Kat6a Kat6b Macroh2a1 Macroh2a2 Mcm2 Naa60 Nap1l1 Nap1l2 Nap1l3 Nap1l4 Nap1l5 Nasp Npm1 Padi4 Pole3 Rsf1 Sart3 Set Shprh
Smarca2 Smarca4 Smarca5 Smyd3 Sox9 Spty2d1 Ssrp1 Supt16 Tspyl1 Tspyl2 Tspyl3 Tspyl4 Tspyl5

Gene list: GOBP_NUCLEOSOME_ASSEMBLY
nucleosome assembly
Exact source: GO:0006334
